FOSL1 (FOS like 1, AP-1 transcription factor subunit)
Homo sapiens, ChIP-Atlas target genes

Method: ChIP-seq peaks within 1 kb of the transcription start site, averaged over public experiments; at most 1,000 genes are listed

Genes ranked by mean peak score (1000):
GSN, TRIB1, S100A2, KCNMA1, MTRNR2L8, EMP3, STK40, VIM, MTRNR2L2, LY6K, STAT6, MSANTD3, CSRNP1, YJU2B, MAP2K3, MBNL2, SLC25A45, TAGLN2, ERCC1, AXL, LMNA, MAPRE2, SPRED2, HRH1, ARRDC4,
TNPO1, POGLUT3, PPP2R5B, SLFN12, DRAP1, C11orf68, ISG20, TXNIP, RTN4, PXT1, KCTD20, TNFRSF12A, ZBTB38, ATXN7L2, RFFL, NPAS4, SP2, LARP1, TUBA1C, DAGLB, CAPNS1, KRT80, BAZ2A, SUN1, CLU,
FOSL2, IKBKG, ANKRD1, NEK2, BEST3, SH2D5, GATAD2A, NIBAN2, TLR6, ZKSCAN1, COQ8B, KRT18, IQCN, IGFN1, CTNNAL1, WDR45, NDST1, ROCK2, RHBDF1, DDIT3, HEXB, RBM25, MICALL2, RAB5B, GPAT3,
RFX1, KPNA7, RIN1, KRT8, PXK, ITPRIP, BFSP1, SEPTIN9, COL7A1, CAMTA1, DNM2, PHF19, SLC3A2, SACK1G, EIF4E, NME1-NME2, NME1, GBE1, SPATC1L, MIDEAS, TNFAIP3, GNAL, F3, ATP8B3, CREB5,
SLC45A4, ARL14EPL, TTC39A, SULT1A4, SULT1A3, PLEKHG4, B3GALNT2, TRAPPC3, SPATA1, GNG5, SH3D19, UBXN4, MAP3K7CL, COTL1, TGFBR2, SLC25A28, PCGF5, SPATA12, SLC25A25, NAIF1, PRNP, LOC388282, MAP7D1, RGPD2, RGPD1,
GPR137, MCOLN1, CAPN2, MCC, PKD1L2, ETS1, DHRS3, TBC1D22A, PLEC, CHI3L2, NOCT, MAST2, EFR3A, MICALL1, NR1D1, CD63, VGLL4, P4HTM, ZNF687, PKP3, CELF1, CASKIN2, TSEN54, CLCF1, UBALD1,
PDCD1LG2, APOBEC3B, KRTAP2-4, ZYX, FADD, NPTN, BMERB1, SLC9A8, FGF1, HDAC7, FOSL1, GPR3, ACADVL, ZNF165, HPD, GRSF1, MT2A, SYTL2, ERBB3, JAK2, DYNLT4, NLK, ZNF274, SBK3, ENKUR,
SLC35B1, SPRING1, RNFT2, LAMC1, GPR39, ADGRG1, NNMT, TRMO, MTHFR, CLCN6, BTBD19, FNIP1, IL15RA, UNK, ANK1, ANKHD1-EIF4EBP3, ANKHD1, BRD2, TES, RHOBTB2, JMJD1C, ACVR1, LIMK1, MSANTD4, PSMD9,
ALDOA, SPAG9, SLC67A1, CRKL, SDSL, RRAS, EVI5L, IFRD1, SH3BP4, SYNPO, DDX60L, PTPRN, PPP1R14B, MGAT5B, FBH1, WDR74, TM4SF19, TTC39C, ATR, RC3H1, CACUL1, BACH1, SERTAD1, VWA5A, VAMP5,
MAF1, TDP1, RAI14, ABHD2, PKNOX1, DHRS9, ANXA4, ZNF668, WASF2, CIC, PRDM10, CTNNA1, ENO1, BZW2, TUBB6, SRXN1, SMAD7, TMEM65, ZNF219, TOM1L2, DRC3, SLC1A5, MFSD12, ANKRD16, ZSCAN31,
AHI1, RAB30, SPOP, FCRLB, RXRA, AAK1, RPAP3, CABLES2, PPP1R13L, POLR1G, DDI2, TMEM43, SF3A2, PLEKHJ1, SLC22A23, ABCB6, KBTBD7, TRIP6, GCLM, IL31RA, RAB13, SRPX2, KRTAP4-9, OSBP, NOLC1,
PHACTR4, PCMT1, MDC1, XKR7, NCEH1, LOC101928841, VWA7, UPP1, NBEAL1, HASPIN, RASGRF1, NEU1, HTR5A, SMAD3, ATL2, ITPKC, PARP4, KEAP1, ARL14, ZNF646, EIF3J, MTRNR2L9, SAMD4A, KHSRP, ARHGEF1,
CHCHD4, UNKL, MATCAP2, SEC14L1, NFATC2, IQSEC3, DNAJB2, IL7R, ANLN, VPS35L, SARAF, S100A16, SESN2, GBP2, PTPRH, KDM4B, ATG5, TAL1, SRSF2, RPL24, MFSD11, SERPINB8, IL6R, TNRC6B, TMPRSS9,
PHLDA2, HGSNAT, TMIGD3, MDM2, CA13, RUNX1, CAV1, KIAA1217, ANXA2, OSMR, HSCB, CHEK2, CYTH2, RBPJ, YAP1, HSP90AB1, PPCDC, BIRC2, EZR, EIF5, ZSWIM3, ACOT8, ELL2, MRPS16, MAFF,
CAMKK1, UCN2, ARMH3, RAB11B, STX3, EIF4A1, HIBADH, OSGIN1, NPC1, TFPI, HK1, ZNF3, POLD4, PAXX, TFE3, VASP, TFAP2A, ZNF764, LYPLA2, CPA4, DNASE1L1, LRCH4, FBXO24, ELF1, PRR7,
FBXO5, CD247, TRIM65, TUBB3, CLIC1, HNRNPL, SCN1B, FXYD2, SRGN, SLC41A2, ZNF235, EPCAM, CD55, IQCF1, HOXC10, RPN2, EFCAB11, LAPTM5, PURB, CAP2, LAMB3, SPMIP8, SP1, LRRC59, UBXN6,
TBL1X, NFKBIA, PPFIBP2, IST1, SIRT4, FLAD1, ABL2, CD109, WRAP53, TP53, ASAP1, KPNA4, BAIAP2, AHCYL1, DYNC1I2, DSTN, UCHL5, RO60, AGAP3, CRABP2, NUDT3, CRLF3, ZNF76, ANKRD40, ZNF227,
THUMPD1, SFT2D3, PSAP, NEBL, RBM7, C11orf71, PRIM2, TRIM16L, MED17, GPHRA, PTP4A1, AMOTL1, TM9SF3, CYP3A5, AGAP11, IFI16, ANKRD28, APP, SGMS2, FGF9, PALD1, TCIRG1, CCDC12, S100A12, PPP1R18,
MICAL2, TRAF1, MCTP1, LBX2, TLN2, ZNF778, GPHRB, CTHRC1, BAD, RCAN1, PPP1R11, MROH8, RAPGEF3, HES4, GPANK1, ENSA, ROBO4, CCNI, CTNNA2, CHMP4B, SPHK2, RPL18, MILR1, ATOSB, KRTAP2-3,
HOMER3, HMGA1, EMP1, RBMXL1, KYAT3, SNX29, MYL6B, CAPG, HBP1, RANGAP1, TRPV3, PSORS1C1, TIMP1, SLC45A3, MGST3, SCFD1, SLC25A10, CYFIP1, DDIT4, DIPK1B, SLC39A13, AHNAK, EIF4G1, PWWP2A, CXCL8,
GNPDA1, CDK4, DEFB135, TBC1D15, TMEM132A, SRI, SLC26A2, HNRNPA2B1, CBX3, LOC100996750, KRTAP4-7, CDK5RAP3, GAB2, PRMT1, FRMD5, NAA16, MTRF1, RPS29, TMEM144, H4C8, ZBTB43, STT3A, IGF2BP2, LEKR1, H4C2,
CELSR3, MAGEB2, KLHL21, KBTBD6, AK2, AMPD3, DEDD, GPBP1, ZNF524, GPN1, FIZ1, CCDC121, MIDN, FOSB, MRTFA, GBA1, CD59, ADGRF4, KCTD11, DENND4A, CEBPA, MCL1, SUN2, TCF3, ZBTB20,
NUMB, KMT5C, PPP1R15A, NDRG1, SH3TC2, FKBP9, DCTN1, ZNF233, MAD2L2, AIM2, AGXT2, KIF1B, ZFP91, LPXN, SLC22A4, ECM1, CASP8, SREBF2, MRPS24, MYDGF, KLF4, ACYP2, MEF2C, PCSK5, SRP68,
MYG1, E2F6, POLR1D, LNX2, AGPAT4, PTPN1, FRYL, ANKRD17, P3H4, KAT6B, AP1M1, RPS20, HNRNPH1, TEAD1, YPEL4, TDP2, ACOT13, ERLIN1, DCP1A, NUAK1, POLDIP3, SACK1A, F13A1, LSMEM1, PLEKHG5,
DLX4, EPS15, USP54, RAB34, CD2BP2, CLCN3, ARL1, FLOT1, KDM1A, UNC5D, MXRA8, FKBP10, CCNL1, MFN2, ZNF280A, TMEM60, PHTF2, H3-3B, ANXA8L1, ZSCAN32, ZNF174, TRPC4AP, PERP, RBBP5, PPP6R1,
TMEM160, ZNF623, ECH1, OSBPL7, VWA5B2, TRAF4, TCEANC, TMEM205, CCDC159, HGS, ARL16, ATP5F1B, TNC, ZNF335, COL12A1, EPS8L3, PPP1R9B, INSIG1, MBOAT7, BHLHE40, SLC5A11, FURIN, COQ10B, SLC25A19, RIF1,
SLC35G2, SFN, DNMBP, PRDM11, NUF2, CLK4, DPY19L4, GLRX2, SP140L, RANBP6, CYTH1, MFAP2, UNC13D, CASC3, PRRC2B, DUSP6, BIRC3, KIAA1586, TOR4A, SYNRG, DENR, RPS6KC1, PSMD14, CCDC70, RAPGEF2,
PABPN1, SF3A3, ST7, SLC7A6, HDAC9, C12orf57, PHTF1, WDR59, CCRL2, FBXO46, GMDS, SLC66A1, AKR7A2, PAK1, STX16, SLC49A4, HSPBAP1, MTMR4, STAT5B, TBPL1, JUN, KAZN, CLTC, SMPD2, REPIN1,
PPIL6, ACSL1, PHLDB1, ALOXE3, CSTF1, AURKA, DCAF7, PDE12, RUFY3, ITIH4, CALM2, SSH2, UGT2B7, NKIRAS1, TTI2, RNF182, KHDC1L, ITGB1, AFF1, EVI2B, PLAUR, BCL2L13, C20orf141, KDM3A, BCL3,
ZCCHC4, ADGRF3, PRPF40A, CNPY3, ARL6IP6, EFCAB5, ADGRA2, SIAH2, HILPDA, ATF3, SNRPE, RESF1, TRMT2A, RANBP1, TAX1BP3, EMC6, AP2S1, SPTBN5, DAPP1, GTPBP6, GPRC5A, SLC39A10, PDE4A, RRAGC, MXI1,
PSAT1, MRPS15, PLEKHB2, RPP21, SP6, ANXA3, MAP3K9, BAG3, CYB5R4, CAPN1, APTX, CIPC, SLC7A11, TGIF1, ST6GALNAC6, G3BP1, ADCY7, TMPRSS11F, THEM6, GABARAPL1, MSMO1, ZNF451, NDUFS7, DUSP1, CUTA,
DUSP14, SLC39A3, TNXB, AP2A2, WDR37, GRB7, MAP1LC3C, KBTBD8, AURKAIP1, ARL14EP, GARS1, MNX1, BLTP3B, STAT3, ZNF562, ATG9A, ANKZF1, TBC1D17, AKT1S1, CC2D1B, RILP, IGFL4, SYBU, GLO1, SMCO4,
PCBP3, YWHAG, ETV5, DST, RARA, GALE, ZNF674, RPS7, RCN1, PAFAH1B2, UBC, SLC36A4, BCAR1, PPP2CB, HDGFL2, POLR1H, RSPO2, NCBP3, B4GALT5, GLYCTK, SNX14, RNASE7, IL33R, SLC26A4, DCLK1,
NFAT5, CAST, SAXO2, EFL1, SLC2A14, MARCHF4, HMGCS1, TSPAN4, SESN1, USP3, UBALD2, NUDT18, LYSMD3, WDR19, PAK6, SEC13, FAM131B, DSTYK, UQCRH, LRRC41, TM9SF1, TMEM179B, GP6, WASHC1, FOCAD,
ANKRD46, EDN2, ACTR1B, DCTN4, DLC1, SSX2IP, DTNA, ZSWIM4, URM1, ARHGDIB, RELT, SMIM14, ZBTB40, MARCHF2, ZNF512, CYCS, SCOC, GTPBP2, HHIPL2, IBTK, AJUBA, ARID5B, NFE2L1, LAMC2, TJP2,
VPS33A, HSD17B8, BLMH, PIP4P2, CPLX2, LHX6, SRRM3, AZIN1, SEC31A, ZNF593, C1orf232, SNAP25, SDCBP, HNRNPC, PTPRM, SRSF7, SH3RF2, H4C3, SCAND1, FOS, ADNP2, MAD2L1BP, ZBED2, NME7, BLZF1,
ASB9, PARP2, CYP19A1, SV2A, SLC25A26, MVK, ZNF93, UGDH, FRA10AC1, SSTR5, CGGBP1, SNX12, GZF1, DOCK8, ITGB2, ZBTB47, NUDT9, TIPRL, THUMPD3, RTL6, MAP1B, TMEM242, SH2B1, PDAP1, BUD31,
HECA, ARAP3, AP1G1, SOCS5, TRIM5, RLF, ENO3, SYT12, NBN, DHX30, SUPT3H, KRT5, PNPLA8, ARG2, MTF2, NR4A1, EEF1A2, SSNA1, ANAPC2, NT5DC3, TM4SF4, VDR, INTS12, GSTCD, THAP9,
CTNNB1, MED23, NUP214, PSMF1, TIMM10, H2AZ2, H4C12, ACOT7, ITGA5, UFD1, MRPL40, HIRA, CDC45, ELF4, H4C11, RPL27, TRAPPC12, ELMO2, ENO2, HES1, KLHL4, GET4, PHF10, MTRNR2L10, BCL6,
WNT2B, RPP14, HTD2, WASHC2C, TBCE, NOS3, IPO4, CMSS1, SSBP1, FUNDC2, FKBP5, SSBP2, ZNF654, TUBGCP3, TPK1, KLF11, NFKB2, S100A3, AP5Z1, PDCD6IP, INTS4, DEAF1, SPRR2D, CUEDC1, RPL23A
